Organism: Mus musculus
Source: miEAA, miRWalk GO mature

microRNAs (5):
- mmu-miR-324-3p
- mmu-miR-9-5p
- mmu-miR-340-5p
- mmu-miR-149-5p
- mmu-miR-181a-5p

microRNA set: GO0032288 myelin assembly
